Organism: Homo sapiens
Source: Harmonizome dataset NURSA Protein Complexes
Set type: protein complex
Association: protein-protein complex associations by identification of protein in complex recovered using IP-MS
Measurement: protein complex by immuno-precipitation followed by mass spectrometry

Genes (178):
ABCE1, ABCF1, ACTB, ALCAM, ARHGEF2, ARL1, ATP1A1, BCAM, CANX, CAPRIN1, CCT3, CCT4, CCT6A, CCT7, CCT8, CDC5L, CDH1, CKAP4, CKAP5, CLTC, COPA, COPB1, COPB2, CPSF1, CPSF6,
CSE1L, CTNNA1, CTTN, CYP21A2, CYP2E1, DCD, DDB1, DDX17, DDX18, DDX21, DDX23, DDX3X, DDX41, DDX46, DHX15, DHX16, DHX9, DIAPH1, DNM1L, DNM2, DTX3L, DYNC1H1, EEF2, EFTUD2, EHD4,
EIF2AK2, EIF3A, EIF3B, EIF4A1, EIF4A3, ELOA, EPRS1, ESYT1, EWSR1, EZR, FARSB, FASN, FIP1L1, FUBP1, FUS, G3BP1, GCN1, GSPT1, GTF2I, GTPBP4, HDLBP, HNRNPL, HSD17B4, HSP90AA1, HSP90AB1,
HSP90B1, HSPA1A, HSPA5, HSPA8, HSPB1, HSPD1, IGF1R, IK, INPPL1, IQGAP1, ITGA3, ITGB1, JUP, KDM1A, KHSRP, KIF23, KLHDC4, LMNA, LRRC40, LRRC47, LRRFIP1, LSG1, MAP7, MATR3, MCM3,
MTHFD1, MYH9, MYL6B, NAT10, NDRG1, NELFB, NIBAN2, NOP58, NOP9, NPM1, NUCLEOLIN, NUDCD3, NUFIP2, NUMA1, NUP93, NXF1, OAS3, OCRL, OXSR1, PABPC1, PARP1, PCBP1, PCBP2, PDCD6IP, PDS5A,
PHGDH, PKM, PLIN3, PLK1, POLDIP3, PRPF4, PRPF6, PRPF8, PSMD1, PUF60, RARS1, RBM25, RNH1, RPN1, RSL1D1, SAR1A, SART1, SEC23B, SEC24C, SF3A1, SF3B1, SF3B3, SFPQ, SHOC2, SLC1A5,
SLC3A2, SMC2, SMC3, SMC4, SND1, SNRNP70, SNRPB, SNW1, STIP1, SYNCRIP, TCP1, TEX10, TFRC, TKT, TNPO1, TOP1, TRIM25, TRIM28, TRIM33, TRIP13, TSLIG3A, TTK, TUBA1C, TUBA4A, TUBB3,
TUBB4B, UFL1, VIM

Gene set: BL1832 (NIPBL)
